GO term: Cul7-RING ubiquitin ligase complex
Species: Sus scrofa
Database: Gene Ontology annotations
Description: A ubiquitin ligase complex in which a cullin from the Cul7 subfamily and a RING domain protein form the catalytic core; substrate specificity is conferred by a Skp1 linker and an F-box protein.
Identifier: GO:0031467
Synonyms: CDL7 complex; CRL7 complex; cullin-RING ligase 7; SCF7 complex
Parent terms: is a cullin-RING ubiquitin ligase complex
Aspect: cellular component
Evidence codes: IBA biological aspect of ancestor; IEA electronic annotation

Genes annotated directly (5):
- SKP1 (S-phase kinase associated protein 1): part of, IEA
- RBX1 (ring-box 1): part of, IEA
- CUL9 (cullin 9): part of, IBA
- FBXW8 (F-box and WD repeat domain containing 8): part of, IBA; IEA
- CUL7 (cullin 7): part of, IBA; IEA
